# bradykinin receptor activity

Organism: Canis lupus familiaris
Source: Gene Ontology annotations
Aspect: molecular function
Evidence codes: IBA biological aspect of ancestor; IEA electronic annotation

Combining with bradykinin to initiate a change in cell activity.

Genes annotated directly (2):
- BDKRB1 (bradykinin receptor B1): enables, IEA; IBA
- BDKRB2 (bradykinin receptor B2): enables, IEA

Identifier: GO:0004947
Parent terms: is a G protein-coupled peptide receptor activity
